Relations of Homo sapiens KMT2E in MSigDB transcription factor motif sets, through Pathway Commons

KMT2E has its expression controlled by ATF3; CEBPA; E2F1; ESR1; ESRRA; FOXD3; FOXF2; FOXO1; FOXO4; GTF3A; HIF1A; HNF1A; LEF1; LMO2; MAZ; MEF2A; MYB; MYOD1; NF1; NFIL3; OR5I1; PAX4; PITX2; POU3F1; PTF1A.
KMT2E has its expression controlled by RUNX2; SMAD1; SMAD4; SP1; SPI1; SREBF1; TAL1; TCF3; TEAD1; TEF; TFCP2; TLX2; YY1.